Organism: Mus musculus
Source: miEAA, GO Annotations indirect mature

microRNAs (2):
mmu-miR-1a-3p, mmu-miR-340-5p

microRNA set: positive regulation of T cell mediated immune response to tumor cell (GO:0002842)
